mRNA 3'-UTR binding (GO:0003730)
Caenorhabditis elegans, WormEnrichr library GO Molecular Function GeneRIF Predicted zscore

Set type: genes predicted for the term from their co-expression with genes already linked to it

Genes (200):
xnd-1, lin-45, hxk-1, npp-7, mex-1, rnp-8, dvc-1, W06B4.1, cbd-1, dagl-2, glp-1, aka-1, gyg-2, tmem-39, ZK973.1, F02E8.4, T12C9.7, ced-3, slfl-5, hrde-1, F23D12.2, lat-1, plk-1, pos-1, abi-1,
C27D9.1, cdc-25.1, F41H10.3, C01G8.1, cpg-1, C01F1.6, mex-6, H04D03.2, W05F2.3, sqv-7, mom-2, cdc-48.1, F33H2.2, cgh-1, gras-1, wdr-20, R06C7.2, rad-54.L, ing-3, ptr-2, T22D1.5, pdp-1, wee-1.3, C04B4.2, wdr-5.3,
tbx-36, sel-5, snpc-1.2, mina-1, F48A11.4, M01B12.4, zipt-11, gla-3, sup-17, era-1, C50F2.2, K09E3.7, memi-3, ifet-1, rmh-1, sqv-5, sumv-1, alg-5, set-14, Y50D4C.6, kin-4, tbc-20, F55A11.7, nos-1, srgp-1,
daf-18, F31F6.2, dnj-5, F26G1.1, npp-9, srdf-3, picc-1, cey-3, C16C8.12, sun-1, gld-3, F31F6.1, F53C11.5, pzf-1, mrp-4, rcor-1, hpo-40, F33G12.3, meg-1, oma-2, tcab-1, clk-2, dgtr-1, R04D3.3, pak-2,
rev-3, ztf-8, K12D12.5, wago-1, mre-11, szy-4, orc-1, rde-3, F18A1.7, ttc-17, osta-3, puf-3, apx-1, F19B10.5, mes-1, deps-1, F55A12.5, pie-1, F56C9.3, neg-1, cpb-3, T24D1.3, ZK616.5, puf-11, supr-1,
lotr-1, nemp-1, par-3, usip-1, dab-1, T11G6.5, mex-5, mip-1, spn-4, hmp-2, inx-22, samp-1, trcs-2, lin-36, ztf-1, pqn-59, zipt-7.1, zyg-11, gei-14, unc-71, ent-5, acs-13, T13F2.6, egg-3, trcs-1,
ikke-1, sur-2, F31F6.3, maco-1, C27C12.3, pup-2, meg-2, cyb-2.1, D1044.6, C32D5.10, hop-1, C50B6.3, marc-3, chin-1, fsn-1, puf-5, puf-7, gldi-5, inx-14, rskn-1, num-1, memi-1, puf-6, mip-2, gls-1,
daz-1, uba-1, larp-5, cyb-2.2, vab-1, egg-6, memi-2, cpna-3, fbxa-170, T23B12.6, oops-1, ima-2, zif-1, rbg-3, meg-4, gon-14, tdc-1, cey-2, pgap-1, Y18D10A.11, gex-5, F45F2.10, zwl-1, nfx-1, C50E3.5
